Organism: Homo sapiens
Source: miEAA, NPInter precursor

microRNAs (1):
- hsa-mir-26a-1

microRNA set: OGT
